Organism: Xenopus tropicalis
Source: Xenbase phenotype annotations

Genes whose perturbation gives this phenotype (1):
- tyr (tyrosinase): CRISPR PMID:24401372

Phenotype: abnormally decreased number of melanophore in the epidermis
The presence of a reduced number of melanophore in the epidermis.
Identifier: XPO:0141396
Synonyms: Reduced number of melanophore in the epidermis
